tyrosinemia
Drosophila melanogaster, Alliance of Genome Resources disease annotations

An amino acid metabolic disorder that involves impaired break down of the amino acid tyrosine.

Identifier: DOID:9275
Synonyms: FAH deficiency; fumarylacetoacetase deficiencies; fumarylacetoacetase deficiency; fumarylacetoacetase deficiency disease; fumarylacetoacetase deficiency diseases; Hereditary Tyrosinemia
Parent terms: is a Metabolic Brain Diseases, Inborn; is a amino acid metabolic disorder
Child terms with annotated genes: tyrosinemia type II (1); tyrosinemia type I (1); tyrosinemia type III (1); hawkinsinuria (1)
Evidence codes: IEA electronic annotation

Associated genes (1):
- Tat (Tyrosine aminotransferase): implicated via orthology, IEA based on TAT (Hsa)

Further genes annotated to more specific terms (2):
- Faa (Fumarylacetoacetase)
- Hpd (4-hydroxyphenylpyruvate dioxygenase)
